# Selenoproteins (SELENO)

Organism: Homo sapiens
Source: HGNC gene groups

In molecular biology a selenoprotein is any protein that includes a selenocysteine (Se-Cys) amino acid residue. Among functionally characterized selenoproteins are five glutathione peroxidases (GPX) and three thioredoxin reductases, (TrxR/TXNRD) which both contain only one Se-Cys. Selenoprotein P is the most common selenoprotein found in the plasma. It is unusual because in humans it contains 10 Se-Cys residues, which are split into two domains, a longer N-terminal domain that contains 1 Se-Cys, and a shorter C-terminal domain that contains 9 Se-Cys. The longer N-terminal domain is likely an enzymatic domain, and the shorter C-terminal domain is likely a means of safely transporting the very reactive selenium atom throughout the body. References: PMID:27645994, PMID:12775843.

Members (25):
- TXNRD1 (thioredoxin reductase 1)
- SELENOP (selenoprotein P)
- SELENOK (selenoprotein K)
- SELENON (selenoprotein N)
- GPX1 (glutathione peroxidase 1)
- SELENOF (selenoprotein F)
- SELENOS (selenoprotein S)
- TXNRD3 (thioredoxin reductase 3)
- GPX6 (glutathione peroxidase 6)
- SELENOV (selenoprotein V)
- GPX4 (glutathione peroxidase 4)
- DIO1 (iodothyronine deiodinase 1)
- GPX3 (glutathione peroxidase 3)
- SELENOI (selenoprotein I)
- GPX2 (glutathione peroxidase 2)
- MSRB1 (methionine sulfoxide reductase B1)
- TXNRD2 (thioredoxin reductase 2)
- SEPHS2 (selenophosphate synthetase 2)
- SELENOW (selenoprotein W)
- SELENOM (selenoprotein M)
- SELENOT (selenoprotein T)
- DIO2 (iodothyronine deiodinase 2)
- SELENOO (selenoprotein O)
- DIO3 (iodothyronine deiodinase 3)
- SELENOH (selenoprotein H)

Identifier: HGNC group 890
